mmu-miR-338
Mus musculus, miRecords validated targets

Validated targets (1):
- Runx2 (runt related transcription factor 2): PMID 21628588
